# aminomethyltransferase activity

Organism: Schizosaccharomyces pombe
Source: Gene Ontology annotations
Aspect: molecular function
Evidence codes: IBA biological aspect of ancestor; IEA electronic annotation

Catalysis of the reaction: N(6)-[(R)-S(8)-aminomethyldihydrolipoyl]-L-lysyl-[protein] + (6S)-5,6,7,8-tetrahydrofolate = N(6)-[(R)-dihydrolipoyl]-L-lysyl-[protein] + (6R)-5,10-methylene-5,6,7,8-tetrahydrofolate + NH4+.

Genes annotated directly (1):
- gcv1 (glycine decarboxylase T subunit gcv1): enables, IEA; IBA

Identifier: GO:0004047
Parent terms: is a hydroxymethyl-, formyl- and related transferase activity
